Relations of Homo sapiens ADAMTS14 in MSigDB transcription factor motif sets, through Pathway Commons

ADAMTS14 has its expression controlled by ESR1; ESRRA; FOXA1; FOXF2; FOXI1; FOXJ1; JUN; MEF2A.